Organism: Homo sapiens
Source: ChEA3 tissue library, skin
Content: genes co-expressed with the factor in samples of this tissue

Co-expressed genes (300):
KHDC4, MAT2B, PREPL, ZRANB2, USP6, CLIP4, ARHGAP12, MBTD1, DNM3, ZBTB18, PCMTD1, PANK1, C2orf69, CREBZF, SIAH1, SRSF2, ANKRD46, NAP1L2, GCH1, MAP4K5, PPP6C, RCOR3, NDUFA5, ARGLU1, SUDS3,
CLDN8, RPRD1B, CH507-9B2.9, ZC2HC1A, CTD-2290C23.1, MMD, RNPC3, TSPAN13, TRA2A, RP11-569G9.7, KCTD3, HSF2, KIF21A, RAB14, NPY1R, LSM14A, H3-3A, ZNF550, USP32P1, REEP1, C10orf88, POLR2M, CCDC152, ZNF273, MKRN1,
XK, PPP4R3A, PCDHB16, GIPC2, HIPK1, SRRM1, CD9, PRRC1, ANKRD42, YTHDC1, MTND5P26, UBE2E2, RPL23, PHYHIPL, RAB1A, TTC32, HNRNPH1, PEX11B, PSMD5, PPP1R2, TRIT1, YTHDF2, ZFAND6, RALA, MIER3,
KDM2B, ID4, RP11-169L17.5, ZFC3H1, ZNF772, PPM1B, C11orf71, CDC37L1, TAF1, PDCD4, NPTN, RAB28, MTCO2P11, SMIM13, OARD1, TMPRSS11GP, LIPI, CUL4A, RAB40B, RAB6A, RP11-35D5.4, FAM153A, ATF1, COIL, CD1A,
AXIN2, BTC, CNTD1, YTHDF1, LUC7L3, CLINT1, SMNDC1, PARG, TMEM106B, RABL2A, SLC71A3P, GJA1, KMT2E, ZBTB6, LDLRAD3, UBP1, CNTNAP3B, CA13, ZNF224, NEIL2, PUS7, VBP1, MYB, CPSF6, TFAP2C,
RALYL, TNFRSF13C, HESX1, CCL15-CCL14, OR7E109P, CHPT1, RWDD3, GATM, ZNF711, SH3BP2, CD1E, MEAF6, PCDHB4, CLCN3, OTUD1, ZNF677, KLRF2, ATAD2B, MBIP, P2RY1, ATF2, SLC22A5, TMEM255A, YTHDC2, RBM12B,
GLB1L3, GRPEL2, PLGLB2, RP11-504P24.3, CLCN4, HP1BP3, ZNF548, REST, OBI1, CNOT6, IER3IP1, BCL11B, HNRNPR, GCA, RAB2B, QKI, TRMT13, ZSWIM6, CLPX, PAQR3, MAP2K6, GLCCI1, UBE4B, RERGL, HNRNPA0,
PCDHB10, NHLH2, UBE2B, SS18L1, GPAT3, CDX4, SMARCAD1, LRIG2, MTHFD2L, CTDSPL2, AK4, AC002310.17, DLG5, CDC42SE2, GABARAPL2, ACADL, TET3, AC005351.1, USP32P2, CPEB2, KLRA1P, OTUD7A, LRRC1, SLC22A3, RTN1,
AC079753.5, PCMTD2, CLEC2A, AP3S1, UBE2CP3, AADACL2, RWDD4, TUSC1, MTERF2, ARHGEF35, YPEL2, AP000350.6, CTD-3233P19.7, MTATP6P26, RUNDC3B, SAV1, FAM76B, CNOT7, MRFAP1L1, E2F5, NPIPB9, HAL, SPAG16, FAM153B, EGLN1,
MAPK8, SLC19A2, UVSSA, NAB1, ANKRD62P1, CYP21A2, MOB1B, RP11-180P8.5, CHORDC1, MYLK4, ITPRID2, RP1-278E11.3, GTF2IP1, STK24, MSL2, AC025335.1, ADSS2, FAM135A, NHLRC3, RFFL, SHTN1, ALG13, ISCA1, SLC49A4, NADK2,
CHRFAM7A, NACA4P, FAM204A, DCAF17, SMIM14, BRWD3, AC005251.3, TARDBP, TIFA, CPEB3, FOXQ1, SCCPDH, AFTPH, POLI, ZNF800, DYNC1LI2, SRGAP2C, HEY2, PCF11, PLEKHA1, RP11-350E12.4, MEOX2, TSN, RP11-203I16.7, CMTR2,
ZNF418, BMP3, CCDC14, RMND5A, TIA1, TAPT1, SNIP1, RP11-511I11.1, FIGNL1, P2RY14, IKZF5, CTD-2287O16.1, CCNT1, FBXW7, TANC1, NPM1P41, PRKAA1, EPM2AIP1, HNRNPA3, AC009784.4, PHF10, FAM227B, PRIMPOL, AL928654.7, OR7E28P

Transcription factor: ZBTB26 (zinc finger and BTB domain containing 26)
